Organism: Mus musculus
Source: Gene Ontology annotations
Aspect: molecular function
Evidence codes: IDA direct assay; IEA electronic annotation; ISO sequence orthology

Genes annotated directly (6):
- Acat1 (acetyl-Coenzyme A acetyltransferase 1): enables, ISO; IEA
- Alas2 (aminolevulinic acid synthase 2, erythroid): enables, ISO
- Hmgcr (3-hydroxy-3-methylglutaryl-Coenzyme A reductase): enables, IEA; ISO
- Nme1 (NME/NM23 nucleoside diphosphate kinase 1): enables, IDA PMID:37672589
- Nme2 (NME/NM23 nucleoside diphosphate kinase 2): enables, IDA PMID:37672589
- Tmem120a (transmembrane protein 120A): enables, IDA PMID:34374644; IEA; ISO

GO term: coenzyme A binding
Binding to coenzyme A, 3'-phosphoadenosine-(5')diphospho(4')pantatheine, an acyl carrier in many acylation and acyl-transfer reactions in which the intermediate is a thiol ester.
Identifier: GO:0120225
Synonyms: CoA binding
Parent terms: is a anion binding; is a nucleoside phosphate binding; is a heterocyclic compound binding; is a sulfur compound binding
